Organism: Pseudomonas aeruginosa PAO1
Source: Gene Ontology annotations
Aspect: molecular function
Evidence codes: IBA biological aspect of ancestor; IEA electronic annotation

Genes annotated directly (1):
- prmA (50S ribosomal protein L11 methyltransferase): enables, IBA; IEA

GO term: protein-lysine N-methyltransferase activity
Catalysis of the transfer of a methyl group from S-adenosyl-L-methionine to the epsilon-amino group of a lysine residue in a protein substrate.
Identifier: GO:0016279
Synonyms: protein (lysine) methyltransferase activity; protein lysine methylase activity
Parent terms: is a protein methyltransferase activity; is a lysine N-methyltransferase activity
